AUU codon-amino acid adaptor activity
Candida dubliniensis CD36, Gene Ontology annotations

A triplet codon-amino acid adaptor activity that recognizes an AUU codon.

Identifier: GO:0033433
Synonyms: ATT codon-amino acid adaptor activity
Parent terms: is a triplet codon-amino acid adaptor activity
Aspect: molecular function
Evidence codes: ISM sequence model

Genes annotated directly (6):
- tI(AAU)3: enables, ISM PMID:9023104
- tI(AAU)5: enables, ISM PMID:9023104
- tI(AAU)6: enables, ISM PMID:9023104
- tI(AAU)1: enables, ISM PMID:9023104
- tI(AAU)2: enables, ISM PMID:9023104
- tI(AAU)4: enables, ISM PMID:9023104
